Organism: Homo sapiens
Source: Harmonizome dataset GDSC Cell Line Gene Expression Profiles
Set type: cell line
Association: gene-cell line associations by differential expression of gene across cell lines
Measurement: gene expression by microarray

High expression (297):
TAP2, BAG6, LDLR, EPS8L1, DHRS9, STS, TAP1, PRSS22, CLIC1, MUC16, BAIAP3, HDLBP, ZNF264, MAPK8IP3, MMP28, DDR1, NFKBIL1, CALB1, ALDH3B1, YIPF2, PORCN, MPRIP, DXO, PTPRH, KCMF1,
ZNF442, MICA, BAIAP2, IL1RN, B4GALT5, ACACA, MDK, IRF9, MVD, CEP170B, AIPL1, KLF3, RBP3, GAST, MYH14, PSCA, STK24, LARP4B, HDAC7, MIA2, PSMB8, GNRHR, CDK2AP2, GIPC1, GIT1,
STXBP2, HOXB1, ADAM8, PRRC2A, LMAN1L, OR7C2, KLK10, FKBPL, TAS2R3, RHOD, KHNYN, SPSB3, WASL, FUT2, FNTA, ARHGEF17, HLA-E, ATF6B, RHBDF1, CIDEA, SCGB1A1, ITGB4, HNRNPA3P1, PITPNM1, LRIT1,
SPRR3, HOOK2, GPR17, DOT1L, ALOX5, PTTG1IP, KEAP1, LGALS9, ZNF587, TACR1, TRIP11, SETD3, PTPRU, IL33R, SREBF1, RAPGEFL1, PPARD, GPX5, ANXA11, PCYT2, REEP4, PHF1, RAB11FIP1, ZNF419, DHCR7,
TRAF4, FDFT1, ATXN7L1, MAPK12, PADI1, FAM89B, DTX2, UPK3B, BPI, ALS2CL, GPR32, TNK2, SSH3, PPL, CCDC6, POR, PTK6, CEACAM1, ALDH1L1, SLC39A2, MUSK, RHBDL1, CHIA, MAP4K4, PSEN1,
CDC42BPB, TOB2, MAP3K9, SERPINA2, ITPK1, LAIR2, SEMA3B, CHMP4A, CRNN, PPP1R13L, FADS1, IRF2BP1, SIRT7, CSTB, ADAM30, ATP6V1B1, AURKC, TNFSF9, GDPD3, ALDH6A1, ING1, TJP3, DTX4, PBX2, MZF1,
ZRSR2P1, PACS2, LRRC8E, PGLS, MSLN, SLC25A1, H2BC5, FBXL2, KCNMB3, PGK2, STRN4, RMND5A, FLOT1, PLXNB2, CFDP1, PLXNA1, CHKA, TRIOBP, TTYH1, MEOX1, PRKCZ, LY6E, SCEL, KRT36, STUB1,
ABHD4, TP53I11, CRYGB, SPRR1B, JOSD1, PDPK1, POU1F1, NOTCH4, TAPBP, NCR1, PCDH1, APOL6, ZNF185, FLJ20712, TTC9, ADGRF1, CNOT3, ZNF154, ALOX15, CYP51A1, CSNK2B, RNF5, H3C10, KLK6, RHBDF2,
NDRG2, GPR153, RBM4B, CNGA1, SLC6A14, RXFP3, EPB41L1, PLLP, GOLGB1, RASA1, RPE65, CHST4, FASN, KCNK5, ERO1A, WHR1, BTN3A1, BTNL2, KIF13B, CASR, HERC6, ZBTB7A, ABCA7, ORAI3, NUDT18,
CRELD2, ROGDI, KCNC2, EFNA5, VIPR1, ZNF212, TNNI2, ENTPD5, ZNF432, NSDHL, TBC1D22A, HS3ST1, GGNBP2, ZKSCAN4, LY6D, IFNA1, H2BC12, SLC22A14, NEU2, RNF19B, AXIN1, SP3, SH3TC2, CST8, DNAL4,
ZNF446, GORASP2, CORO1B, PTPN18, FUT3, CEACAM6, CREBZF, TTLL5, TNFAIP2, TCF20, CNNM4, TSPO, MGRN1, SPTBN2, ARF6, PRR5, BIK, KLK11, GPR27, TRIM28, EIF3FP2, IGFBP6, OR2B6, ABCD1, CRLF2,
MRPL41, THBD, CEACAM7, CLIC3, MPPED1, TTLL12, KRT4, CSN2, PRSS16, HCG4B, CYP21A2, DOCK5, SRCAP, GPR25, SCO2, LY6G6E, VILL, MUC5AC, STAU1, NPC2, GTF2IRD1, POLM

Low expression (225):
PSMG1, CDK9, GTF2A2, MRPS27, LYRM2, TOMM22, POP1, PIK3C3, SAXO6, USP24, NUP205, RPA2, FIG4, YTHDF2, SKIC8, CCT5, NUP107, CCT2, PSMA1, CEP192, PTPN11, GLO1, RANBP1, RRP15, WDR47,
APPL1, ASB7, GINS3, ACAD8, DCAF1, HACD3, IPPK, SSX2IP, SNIP1, SUPV3L1, HSF2, KATNA1, NXT2, ZFAND5, MRPL18, SNRPD1, UXT, DNAJA1, MRPL13, ZDHHC17, PDAP1, CBX1, PSMA4, METTL16, SLC25A20,
ZNF281, ZCCHC10, OAZ2, HMG20A, CLDND1, PEBP1, GEMIN6, HSPE1, MICU2, TRNAU1AP, PPIE, SNRNP40, PIAS2, GUF1, CRADD, ISCA1, UTY, EIF4G2, DHX9, MPDU1, RPF1, DMXL1, PARP1, FASTKD3, AMD1,
MFAP1, ITGB3BP, HNRNPA0, CETN3, SLBP, DUT, CSTF2, GCLM, LYRM4, HAUS7, SETMAR, NASP, PRIM1, EXOSC9, EEF1E1, PGK1, FPGT, CENPS, CDC23, PIGP, TRA2B, TSG101, UTP11, TRIM37, CA11,
MALT1, FAM53C, ACTR6, PUS3, SRSF9, SNRNP27, RSBN1, HNRNPA2B1, TSFM, RFC2, LSM3, DOP1B, USP33, SPA17, ZNF24, LDHB, LDHA, TIPIN, MICU1, RINT1, GET1, NUP88, ZNF79, ENSA, BCKDHB,
DNA2, SNUPN, ZMAT5, CDC25A, ERCC8, PSIP1, USP47, MCTS1, ACADM, TSN, RAP2C, C1QBP, HAT1, KNTC1, ZNF271P, TOPORS, ZNF41, DCLRE1A, PRMT3, RPA3, LINS1, DHX15, RRM1, PCMT1, THOC2,
ME2, PPP1R2, ZNF107, SAP30, ASRGL1, PEX19, MED23, CCNH, SART3, CDC45, BCLAF1, CEP290, POP5, HNRNPH3, NDUFAF1, HARS1, GPN3, CACYBP, VHL, SRP9, ABCD3, IVNS1ABP, SMAD2, NUDC, ZNF195,
ACTN2, BCAS2, SMC1A, DNTTIP2, NUP98, MMACHC, H2AZ1, RAD54B, TMPO, EMC1, ATP5F1A, TBC1D31, SH3BGR, DCTN4, CHD1L, RAN, POLR2K, ACTR1A, MED14, FBXW2, RFK, GLA, HNRNPM, TUBG1, PPM1D,
MCM6, EIF3I, EIF3F, B3GNT2, PRKDC, MRPL23, HBS1L, AGL, ELP1, SMC3, CHUK, WDR73, IL11RA, PHF3, LMAN1, KRR1, KCNAB1, NEO1, CDC25C, PSMA2, FBXO5, CASP8AP2, WDR62, NEDD4, PTGES3

Gene list: SW1990
